# Papd7

Organism: Mus musculus
Source: miEAA, NPInter mature

microRNAs (16):
- mmu-miR-495-3p
- mmu-miR-153-3p
- mmu-miR-876-3p
- mmu-miR-743a-3p
- mmu-miR-875-3p
- mmu-miR-465c-3p
- mmu-miR-743b-3p
- mmu-miR-296-3p
- mmu-miR-1192
- mmu-miR-465a-3p
- mmu-miR-465b-3p
- mmu-miR-140-3p
- mmu-miR-544-3p
- mmu-miR-675-3p
- mmu-miR-330-3p
- mmu-miR-448-3p
